# Focal autonomic seizure with epigastric sensation/nausea/vomiting/other gastrointestinal phenomena

Organism: Homo sapiens
Source: Human Phenotype Ontology gene annotations

A type of focal autonomic seizure characterized by symptoms or signs pertaining to the gastrointestinal system as the initial semiological feature.

Genes with this phenotype in their diseases (3):
- RELN (reelin): epilepsy, familial temporal lobe, 1 (OMIM:600512, 4/11)
- LGI1 (leucine rich glioma inactivated 1): epilepsy, familial temporal lobe, 1 (OMIM:600512, 4/11)
- MICAL1 (microtubule associated monooxygenase, calponin and LIM domain containing 1): epilepsy, familial temporal lobe, 1 (OMIM:600512, 4/11)

Further genes annotated to more specific terms (1):
- GAL (galanin and GMAP prepropeptide)

Identifier: HP:0011159
Synonyms: Abdominal aura; Epigastric aura; Epigastric auras; Localised seizure with epigastric sensation; Localized seizure with epigastric sensation; Partial seizure with epigastric sensation
Parent terms: is a Focal autonomic seizure
Child terms with annotated genes: Focal aware autonomic seizure with epigastric sensation/nausea/vomiting/other gastrointestinal phenomena (1)
